# PMC9396374-Table 4.XLSX-AR Related Target Genes-Gene Symbol AR

Organism: Homo sapiens
Source: Enrichr library Rummagene transcription factors
Set type: gene sets mined from supplementary tables of open-access papers
Resource: https://rummagene.com/

Genes (967):
PAG1, IL18R1, SKOR1, HYDIN, ODAD3, TIRAP, MICA, RSPH3, FIP1L1, DRC1, SIM2, CXCL1, ORAI1, PRF1, PDCD1LG2, ENTPD1, CXCR5, PLA2G4A, PTPRC, ICAM2, DPP10, SEMA6A, SFTPA2, TAS2R45, MRGPRX2,
DCXR, ARSB, KLK4, NAB2, AKR1E2, BATF, LRP1, GAD2, TNFRSF10C, CCL3L1, SERPINA6, SLC22A1, SERPINB4, CFD, TGFBR3, IL2RB, DNAI1, EZH2, SELP, ADH5, XCL1, TLR6, SLC22A2, PHF11, C3,
NR3C1, LGALS9C, PPARG, TIMD4, TLR7, TXK, DNAH8, ECM1, SLC6A2, MMP1, HSPA8, HTR2A, CBX5, PLA2G6, EDA, TAS2R50, LORICRIN, VEGFA, MSX1, NGFR, CSN1S1, SLC18A3, KIT, FCRL5, POMC,
CCL17, GSTP1, CPN1, OSM, NFKB1, AHI1, SPEF2, TAS2R31, IFNA10, APOA1, LTA4H, AP5B1, PSIP1, EGFR, ST14, FCRL3, SLC26A4, COX5A, AKT1, DEFB1, CD4, CSF2RB, LCK, RPS23, RELA,
JAK2, UCN, SDAD1, MS4A2, TACR2, EDARADD, KMT2A, RETN, SFTPB, TNFRSF1A, TGFB3, CYP2A6, PIP, PTAFR, TMEM108, MSH5, CD79A, IL22, CYP2B6, HSD11B1, SRD5A2, CD8A, GAB3, DNAH5, ADA,
STAT5A, SLC22A8, IL17D, BSND, CRP, ID2, PIK3CG, SERPINA1, TIMP1, CD14, TBXT, BDKRB1, VPS52, ADIPOQ, CYP2A13, PRG2, C3AR1, CCL24, CHD1, PPBP, CASP8, HRH1, PHC3, ODAD1, CALCRL,
SOCS3, NFE2L2, SLC26A2, STAT1, TNFSF11, STK11, IFNL1, LAIR1, GBA1, ERBB4, NAGLU, TGFBR2, CLEC16A, CYP11B1, IL1RAPL1, FGF5, TTC12, OSTF1, CTRL, BCL2, CSF1, AAGAB, IL6ST, ACE, IFT46,
CFAP221, RAG2, CD3D, SERPINA3, LALBA, LY96, RFXANK, H2AC18, KITLG, CYP3A5, IL4, HLA-DRB5, DLG1, GZMA, CFAP300, ATF3, NOX4, IL2RA, NOD1, CST3, ABCC3, PDE4A, CD163, TNFRSF4, FCGR1BP,
ANAPC1, RMI2, PDCL, ENTPD6, AHR, DOCK8, CHIA, VCAM1, RAG1, EMSY, IL1RAPL2, HLA-DQB2, SMAD3, GLB1, IL4R, NOX1, DRC2, TRAF6, TF, CXCL12, TAS2R46, TNNI3, MYDGF, MPO, CCL1,
IL11, GPT, CCL26, DNAAF11, SCGB2A2, SYCP2L, EBI3, MC1R, DNAAF3, F2RL1, ARG1, PRDM16, IVL, NOS3, NOD2, LAIR2, RSPH1, KIF17, ADORA3, CARD11, SYK, FOXP3, ANXA1, BCL6, SPRR2A,
ICE2, EPRS1, SPRED1, CDH26, LGALS9, FCGR2C, CXCL16, IL1A, CYP2C19, ZAP70, HRH2, THY1, SPRR2E, AQP5, DPP4, XCL2, CD200R1, GSDMA, VKORC1, FCGR2B, IL18, BCL2L1, ORMDL3, HDC, PPM1A,
TNIP1, CFTR, MANBA, HLA-DRA, IL13, IQCH, RANBP6, KCNH2, BMP6, ERBB2, NKAIN3, CYP2A7, CLCN3, MUC1, CHRM2, NR3C2, ITSN2, ITGB2, SIPA1, STARD7, CHI3L1, TNFRSF8, NTF3, DRC4, CCL27,
TIPIN, IL3RA, LPO, MTUS2, CCR8, SLC22A5, FABP4, MAP2K5, IFNA14, SHBG, AICDA, KIF3A, IL12RB2, CAT, SMAD2, NTF4, FCER1G, CX3CR1, CCR5, IL13RA2, DSG1, SERPINB3, IFNL3, CCR6, P2RY12,
IRF4, IL33, KRT14, SCGB3A2, SFTPD, TNS1, TAFA2, TAS2R10, IFNA2, SLC22A4, TLR2, SNAPC5, ATP12A, STAT3, FTH1, IL7, SPRR2B, PRTN3, LTF, ABCB1, AGPAT1, RBX1, MYLK, APOA4, FCN1,
TET2, SCG2, PHLDB1, SLCO1B1, PFKFB3, DNAAF4, IL5, C4B_2, TPT1P8, RHOA, PPP1R3F, CHGA, ABCC2, AGT, PTGDR, GAB2, PF4V1, RORA, DSP, CD40LG, IL33R, TGFB2, CYP11B2, IL17A, GLCCI1,
SLC6A4, MRGPRX3, CYP27B1, CRLF2, IL27, SLCO1B3, PMP2, STAT5B, ICOSLG, TGM3, GATA3, TNC, DEFA5, IKBKG, RBM17, SPP1, DNAAF2, IFNA5, BDKRB2, COTL1, CYP1B1, MBL2, IFNG, HLA-DOA, H2AC19,
PBX2, ODAD4, CYP2C18, PPIG, IL31RA, BRCA2, TNFSF8, CEP89, NFATC2, ZMYND10, IFNA7, HMGB1, IFNA8, IL19, IL1R1, FLG2, TNF, FAM20C, NPY, RAD50, P2RY6, G6PD, A2M, IFNA6, CFAP298,
CCL18, TRPC1, CSF3, ADRB2, KCNE4, FCGR1A, CCL3L3, ELN, CYP2C9, HLA-DRB3, GLI3, TAS2R30, CCL5, MYD88, GCH1, CCL2, AQP3, PLA2G7, TRAF3IP2, IL1RN, MTHFR, IL6, IL10RA, TPMT, CCL7,
CD1D, ALB, TGM1, FCGR3A, DEFB4B, BDNF, HLA-DQA1, FCER1A, VIPR1, DNAH11, CYP2D7, SCGB1A1, CLCA1, PON1, PTGER2, HNMT, PSMB9, CD86, MAPK3, TPT1, DNAAF1, TUSC1, GPR183, IL1B, RNF39,
GAB4, IL21R, IL17F, CXCL3, KLK14, COX4I2, CYSLTR1, SPINK5, IL31, NOS1, HLA-DQB1, TNFRSF25, SHH, TAP1, PIN1, SPTBN2, IL23A, RBFOX3, H2AX, CCDC40, ITGAM, TNFSF18, SPAG1, CD83, PF4,
ODAD2, CD63, INS, GZMH, TGFB1, SFTPA1, TLR9, IFNA21, TAS2R14, SCGB2A1, SST, IGF1R, MIF, ABCA1, CYP2R1, MEFV, HDAC11, IFNA16, KLK7, SIGLEC14, DNAAF6, WAS, SVIP, ITK, BCL11B,
PDCD1, RSPH4A, BRD2, CCL3, TLR4, SPRR2G, PRKAR1B, CCR4, DMBT1, PTPN6, HLA-DMB, CYP2D6, SUOX, MUC4, CCL4L2, MAPK1, NINJ1, TBX21, NAT2, BLK, GJB2, CXCR2, ADAM33, CHRNA1, TNFSF15,
IL3, CYSLTR2, JAK3, AOC1, PNPLA6, IFNA4, TLR1, C5AR1, TMEM79, ITGAL, SERPINF1, TNFSF13B, ERBB3, RTEL1, CD300A, EPS15, JAK1, TAC1, HMOX1, DHRS7, CIITA, IL6R, IL12B, CD2, PDGFRA,
CXCL6, CCL8, USP38, PITX2, FN1, CD200R1L, NOTCH1, CNR2, NR1H2, CDX1, CD28, CD274, PTGER3, TH, TAPBP, NEU1, JUN, STAT6, CASP3, AIRE, AR, IL1RAP, XKR6, EDN1, IDO1,
FOXO3, DNAJB13, CDH1, VIP, RNASE3, NAT1, PFN1, IL23R, ABL2, HSPG2, DAW1, MRPL4, GPSM3, ENO1, PVALB, CD244, PIK3CD, CHRM1, CXCR4, IFNGR1, NTSR2, CROCC, LRBA, FCGR2A, TJP1,
IL21, NTRK3, NME8, HAVCR1, LTC4S, TGIF1, KDR, TSLP, CD68, LGALS3, CCR9, ARID1B, MMP2, SLAMF8, IFT172, SPI1, OFD1, SLC6A3, CD19, HIF1A, TAS2R19, RTF1, IL7R, LAMA3, TPSB2,
CXCL5, RORC, RSPH9, TRPM8, EPO, LEPR, CTLA4, ALOX5, HLA-DOB, TRPV1, CISH, ICAM1, SIK3, TAS2R20, KLK6, HSD11B2, MUC2, RBFOX1, SELE, STK36, GABRB2, AGER, CAMK4, SOCS1, NTRK1,
PHB1, LTB4R, ICOS, CYP4F22, TNFRSF10D, GJA1, CHRM5, S100A7P3, WNT2B, CXCL10, CHRM3, CXCR1, MICB, TMEM232, DYRK4, CDSN, SPRR2F, IL12A, CLEC7A, ENPP3, ITGA4, FERD3L, HAVCR2, NPSR1, DOP1A,
TNFRSF10A, IFNB1, MAPK14, PTGS1, AKR1B1, SLAMF1, KRT16, COPS7A, IFNA13, CYP3A43, DEFB4A, GAD1, NEUROG3, PMP22, NOS2, SIGLEC5, GHITM, ATF6B, DSC1, FLNC, FCGR3B, CHRDL2, MPZ, CYBB, SLC37A4,
FAM167A, TLR8, ADRA1A, CCL20, PGR, DGKE, CX3CL1, CREB1, TNFRSF10B, CLEC1A, IFNLR1, HLA-DMA, CA5A, FCN2, RETREG1, ESR2, C5AR2, GZMB, HSPA4, TAS2R36, HPR, IRAK3, CALCA, C4A, PPARA,
IL15, CCN2, SLC26A5, SLPI, TPSAB1, VIPR2, FGF12, PDE4D, PLAU, IL25, GSTM1, BLTP1, CTSE, DNAL1, PLA2G2A, PTGDS, CHIT1, SPDEF, INPP5D, LTA, ADAM10, BCL2A1, NPS, RPGR, CXCL11,
BDH1, DUOX1, FOXJ1, TGFBR1, KNG1, PTPN22, GAS2L2, CSTA, OVOL1, EDIL3, IRF1, DHODH, UBAC2, NMUR1, IRAK4, ETS1, POU2AF1, LGALS1, KCNK2, TNFSF10, FAS, POSTN, IL17RB, CTSG, IL9,
TACR1, NLRP3, TPO, S100A7, ELANE, GUSB, ADM, CCL22, MCIDAS, VDR, SERPINB1, MAPK8, CCR1, PARP1, TNFRSF14, IFNL2, THBD, SLCO1B7, C5, NFIA, PTGS2, ITGB1, DNAAF5, SEMA3A, ZWILCH,
CSN3, SCP2, SERPINE1, STIM1, ADAM17, SLCO2B1, CD40, ALOX15, CD55, CD2AP, MBP, CST6, LRRC32, SPN, SUV39H1, HLA-DQA2, SUCLG2, CNR1, LPP, SERPINC1, IL5RA, PRKCQ, CXCL2, BGLAP, DNAI2,
CXCL9, PTGDR2, HLA-DRB1, TNFAIP3, TAS2R43, BCHE, CP, MTNR1A, BCL2L12, DNAAF19, MATN2, IL2, CXCR3, CDHR3, SOD1, FTO, IFNA1, NLRP1, DNAH1, ADSL, TRPA1, ADCY10, KCNJ11, LRRC56, MME,
ABCC1, HP, PDC, FASLG, CD69, BPIFA1, GSTM5, PGM3, PSMB8, FCER2, TNFRSF18, IL13RA1, TLR3, PAPPA, ATP4A, ZBTB10, ST8SIA2, CRH, LEP, RNASE2, CD5, FAF2, FAM76B, FBN1, CAMP,
CMA1, ABCB11, HRH4, CCL13, TNFSF4, CCR7, LYN, PRKCA, CD164, IL15RA, RXRB, TBXA2R, NTRK2, HMOX2, RYBP, YBX2, IL18RAP, IL12RB1, TNFRSF1B, NGF, ADAM8, CCL4, ASIC3, HLA-DRB4, SLC25A46,
PTHLH, PLCG2, IKZF3, VAV3, TAP2, CCL11, ESR1, MUC5B, LGALS9B, CSF2, IL16, CCL4L1, CHRM4, CD34, SPRR2D, FGF20, SELL, EGR1, ADAD1, MUC5AC, GAA, CCR3, NFKBIA, S100A4, SLCO1A2,
MMP9, S100A7A, ITCH, CCDC39, GABRA2, TAS2R33, CARMIL2, MRC1, ALOX5AP, C4B, KLK5, WDR36, CCNO, CD80, GSTT1, IL10, IFNA17

Study: PMC9396374
